# GPCR ligand binding

Organism: Homo sapiens
Source: Harmonizome dataset Reactome Pathways 2014
Set type: pathway

Genes (440):
OPN4, GPR65, PRLH, SUCNR1, WNT1, GRM3, EDN3, BRS3, P2RY13, CRHR1, P2RY12, PPBP, NPBWR1, CCL19, HTR7, CALCA, WNT8B, OPN5, GRM8, PTGIR, ADGRE2, ADRA2A, SAA1, WNT7B, POMC,
CCKBR, GNB3, TAS2R16, MCHR1, CXCL8, TAAR5, GIP, GABBR1, WNT2, GHSR, LTB4R2, HTR6, P2RY1, FZD1, S1PR4, CALCRL, IHH, FZD3, LPAR5, OPRK1, NMBR, TAS2R41, CCR7, CCL22, APP,
GALR2, CXCL10, GNB2, CCR6, WNT10A, GNRHR, PRLHR, NPY2R, HCAR1, WNT7A, WNT3, TAC1, TRHR, MC4R, S1PR1, TAS2R14, GPRC6A, FZD2, F2, FFAR2, MTNR1B, HCRT, AVP, PSAP, S1PR3,
CALCB, NMUR1, ADM, ADRA1D, GPR55, FFAR1, TAAR2, FSHB, CXCL9, GHRHR, OPRD1, C5AR2, MLNR, FZD5, AVPR1B, SST, CHRM5, DRD2, PTGDR, CCL23, WNT11, CYSLTR2, WNT6, RXFP1, GPR4,
AVPR2, ADRA1A, GNB4, SSTR2, CYSLTR1, C5AR1, EDNRA, CRHR2, BDKRB2, ADCYAP1, GRM6, GNB1, TAS2R8, RXFP2, FZD7, NTSR2, CCKAR, PTH2, F2RL3, PROK2, HTR1F, HRH4, CCL11, HTR2A, SSTR5,
SMO, ACKR1, TAS2R7, NPFF, GPR17, MTNR1A, RXFP4, PTGDR2, C3, KISS1R, RXFP3, PENK, WNT3A, CCR9, P2RY11, CCR4, WNT9A, GNG7, DRD5, OXT, GLP2R, F2R, HEBP1, P2RY10, FZD8,
PROK1, RAMP1, GRM2, TBXA2R, TAS1R1, EDN1, OPN1SW, ADORA2B, CXCR4, CXCR3, CXCL12, HTR1B, ADGRE3, LTB4R, NPFFR2, GNAS, LPAR1, HRH2, MC5R, NPBWR2, RGR, GRM7, TSHB, CXCL13, HCAR2,
APLN, GPR68, TAS2R3, TAAR6, CHRM2, GNG5, GPR18, SCT, CCL4, GHRL, NMS, LHB, HCRTR2, NPFFR1, PPY, HTR1A, CHRM3, CCL16, RHO, ADRB1, P2RY14, INSL3, FSHR, NPY5R, GCGR,
GABBR2, CCL3L1, LPAR4, ACKR2, FPR1, GALR3, OPRL1, MC1R, TAS2R46, FZD6, TAS2R42, CGA, TAS2R4, TAAR9, NMB, MC3R, QRFPR, OXTR, FFAR4, P2RY4, DHH, MC2R, GPBAR1, CCL17, APLNR,
GPR37L1, GNG2, SHH, GNG11, ACKR3, DRD4, TAS2R60, CCR2, P2RY2, CCL27, FZD4, TAC3, BDKRB1, PTGER1, S1PR2, TAS2R9, CCL5, CXCL1, RLN2, ADORA1, XCR1, DRD3, DRD1, PTGER3, NPB,
GNGT1, NPSR1, FFAR3, CCL7, XCL2, TAS1R3, CXCL5, OXER1, PTH2R, GIPR, HRH3, GAL, GNG10, GNG3, PTGER2, PTH, CXCL16, HTR1D, SSTR3, GNRH2, GPR39, CXCR2, WNT9B, HRH1, PTH1R,
C3AR1, WNT4, GRM4, XCL1, UTS2R, TAS2R1, TAS1R2, NPY4R, AVPR1A, TAAR3P, ADRA2C, GNG4, OXGR1, CCL3, TACR3, TAS2R43, CCRL2, GNRH1, MCHR2, PNOC, TAS2R31, TACR1, GPR132, TAS2R38, AGTR1,
ADRA2B, PTCH2, CHRM4, ADCYAP1R1, LHCGR, GNRHR2, ADRA1B, ACKR4, TSHR, GPR31, C5, ANXA1, ADORA2A, GRM5, TACR2, CXCL11, HTR4, AGT, WNT10B, CXCR5, F2RL1, TAS2R40, FPR2, TAS2R19, CALCR,
FPR3, TAS2R30, PTAFR, WNT8A, UTS2B, ADGRE1, RAMP2, GNGT2, CCR10, CD55, PTHLH, CCL20, PROKR2, OPN1LW, TAS2R5, NMUR2, INSL5, KNG1, HTR2C, RLN3, HCAR3, CXCR1, PROKR1, CHRM1, GHRH,
ADRB2, TAS2R13, CCK, OPN1MW, FZD10, TAS2R45, WNT16, KISS1, NPY, TRH, S1PR5, CXCL3, CX3CL1, PYY, OPN3, CASR, CCR5, CCL2, GPER1, GNG13, ADM2, PTGER4, MLN, PMCH, EDN2,
PF4, CCR3, TAS2R20, NPY1R, CNR2, RAMP3, GCG, CCR8, HCRTR1, GNB5, TAAR8, QRFP, GRPR, CXCL2, F2RL2, CNR1, TAS2R50, GNG8, CX3CR1, AGTR2, SSTR1, HTR5A, CXCL6, P2RY6, PTCH1,
NTSR1, NMU, ADRB3, RRH, TAS2R39, LPAR2, GRP, NPW, SSTR4, CCL28, CCL25, LPAR3, PDYN, GALR1, ADORA3, LPAR6, GNG12, GPR37, FZD9, SCTR, GRM1, GLP1R, OPRM1, ADGRE5, PTGFR,
CXCR6, WNT5A, CRH, IAPP, TAAR1, CCR1, HTR1E, TAS2R10, UTS2, EDNRB, NPS, NTS, HTR2B, WNT2B, CCL21

Link: http://www.reactome.org/PathwayBrowser/#/R-HSA-500792
